four-way junction helicase activity
Gallus gallus, Gene Ontology annotations

Unwinding a DNA helix of DNA containing four-way junctions, including Holliday junctions, driven by ATP hydrolysis.

Identifier: GO:0009378
Synonyms: ATP-dependent four-way junction DNA helicase activity; ATP-dependent four-way junction helicase activity
Parent terms: is a DNA helicase activity
Aspect: molecular function
Evidence codes: IBA biological aspect of ancestor; IEA electronic annotation; ISS sequence or structural similarity

Genes annotated directly (2):
- BLM (Bloom syndrome RecQ like helicase): enables, IBA; IEA; ISS
- WRN (Werner syndrome RecQ like helicase): enables, IBA; IEA

Genes annotated directly: enables, IBA (5):
- SMARCAL1 (SWI/SNF related, matrix associated, actin dependent regulator of chromatin, subfamily a like 1)
- RECQL (RecQ like helicase)
- LOC101748706 (ATP-dependent DNA helicase Q4-like)
- FANCM (Fanconi anemia complementation group M)
- RECQL5 (RecQ like helicase 5)
